partial thromboplastin time
Homo sapiens, Harmonizome dataset GAD Gene-Disease Associations

The time required for the appearance of FIBRIN strands following the mixing of PLASMA with phospholipid platelet substitute (e.g., crude cephalins, soybean phosphatides). It is a test of the intrinsic pathway (factors VIII, IX, XI, and XII) and the common pathway (fibrinogen, prothrombin, factors V and X) of BLOOD COAGULATION. It is used as a screening test and to monitor HEPARIN therapy. (Experimental Factor Ontology, EFO_0004310)

Set type: disease
Association: gene-disease associations curated from genetic association studies
Measurement: genetic association by data aggregation from genome-wide association and other genetic association studies

Genes (2):
- HRG (histidine rich glycoprotein)
- KNG1 (kininogen 1)
